Organism: Homo sapiens
Source: Harmonizome dataset DISEASES Text-mining Gene-Disease Association Evidence Scores
Set type: disease
Association: gene-disease associations from automated text-mining of biomedical literature
Measurement: association by text-mining

Genes (124):
BMPR2, PTGIR, ATL3, SLC6A4, EDN1, G6PC3, TGFB1, NPPA, EDNRA, ACVRL1, IGLV1-36, ACE, BMP4, SMAD6, PDE5A, EXOC2, IPO7, ADM, VWF, BMP2, RCN1, CKAP4, HOXB2, MAP2K5, HOXB6,
THBD, TFPI, GRP, PDE9A, TGFBR2, NOS3, NCR3, FBN1, RTN4, ADCY2, MME, PLAT, SMAD2, ERAS, CALCA, F8, PLG, ADRB2, CYP4A11, OSTM1, TRPC6, ACTC1, FNDC3A, HOXA5, ID1,
TGFBR3, NPPB, BMP1, HMGB2, KNG1, ACTA2, SMAD4, TCIRG1, IKBKG, CLCN7, LHB, ACVR2A, GRAP2, HOXB7, LIMK1, RFC2, DDAH1, BMP7, ATP6V0A2, CYP2J2, NDUFB9, ACVR1, PDLIM1, ACE2, ARHGEF12,
YME1L1, CCL3, DYNLT1, MLX, FBLIM1, CFL1, SERPINC1, PDGFA, CYCS, FLNB, MAOA, GZMM, TRPC3, F3, HLA-DRB1, HMGA2, CENPB, RACK1, ALOX5, SPINK5, PTGIS, GDF5, KLF6, TNFRSF11A, RPSA,
PROS1, KCNAB2, NDP, CASQ2, HTRA2, HLA-C, CYP2C8, CASQ1, HBA2, RYR2, ECE1, STAT5A, EPHX2, APEH, PPBP, STAT5B, SERPINE1, CAV1, BMP6, NONO, VIP, REN, SCARB2, GYPE

Gene set: primary pulmonary hypertension
A chronic pulmonary heart disease characterized by an increase of blood pressure in the pulmonary artery, pulmonary vein, or pulmonary capillaries, among others, has symptoms shortness of breath, dizziness, fainting, leg swelling. (Human Disease Ontology, DOID_14557)
